Organism: Mus musculus
Source: Alliance of Genome Resources disease annotations
Evidence codes: TAS traceable author statement

Associated genes (1):
- Bmpr1a (bone morphogenetic protein receptor, type 1A): implicated, TAS (Tg(CAG-Bmpr1a*,-lacZ)1Nobs) PMID:22773757

Disease: chromosome 10q23 deletion syndrome
A chromosomal deletion syndrome that is characterized by dysmorphic facies, developmental delay and multiple congenital abnormalities and huvenile polyposis, has material basis in recurrent deletions of chromosome 10q22.3-q23.2.
Identifier: DOID:0060389
Parent terms: is a chromosomal deletion syndrome; is a Adenomatous Polyps
